Organism: Homo sapiens
Source: miEAA, GO Annotations indirect mature

microRNAs (215):
hsa-let-7e-5p, hsa-miR-1-3p, hsa-miR-103a-3p, hsa-miR-106a-5p, hsa-miR-106b-5p, hsa-miR-107, hsa-miR-1183, hsa-miR-1207-3p, hsa-miR-122-5p, hsa-miR-122b-3p, hsa-miR-122b-5p, hsa-miR-1247-3p, hsa-miR-125b-5p, hsa-miR-1279, hsa-miR-128-3p, hsa-miR-1281, hsa-miR-129-5p, hsa-miR-1303, hsa-miR-1304-3p, hsa-miR-130a-3p, hsa-miR-130b-3p, hsa-miR-132-3p, hsa-miR-133a-3p, hsa-miR-133b, hsa-miR-135a-5p,
hsa-miR-135b-5p, hsa-miR-137-3p, hsa-miR-140-3p, hsa-miR-141-5p, hsa-miR-142-3p, hsa-miR-143-5p, hsa-miR-148a-3p, hsa-miR-149-5p, hsa-miR-155-5p, hsa-miR-15a-5p, hsa-miR-15b-5p, hsa-miR-16-5p, hsa-miR-17-5p, hsa-miR-185-5p, hsa-miR-186-5p, hsa-miR-1915-3p, hsa-miR-192-5p, hsa-miR-193b-3p, hsa-miR-195-5p, hsa-miR-196a-3p, hsa-miR-1976, hsa-miR-19a-3p, hsa-miR-19b-3p, hsa-miR-204-5p, hsa-miR-208a-5p,
hsa-miR-208b-5p, hsa-miR-20a-3p, hsa-miR-20a-5p, hsa-miR-20b-5p, hsa-miR-21-3p, hsa-miR-21-5p, hsa-miR-210-3p, hsa-miR-211-3p, hsa-miR-211-5p, hsa-miR-215-3p, hsa-miR-215-5p, hsa-miR-216a-5p, hsa-miR-218-5p, hsa-miR-221-3p, hsa-miR-222-3p, hsa-miR-223-3p, hsa-miR-224-5p, hsa-miR-2278, hsa-miR-24-1-5p, hsa-miR-24-2-5p, hsa-miR-26b-5p, hsa-miR-27a-3p, hsa-miR-29a-3p, hsa-miR-29b-3p, hsa-miR-29c-3p,
hsa-miR-301a-3p, hsa-miR-301b-3p, hsa-miR-302c-5p, hsa-miR-30c-5p, hsa-miR-3119, hsa-miR-3135a, hsa-miR-3135b, hsa-miR-3137, hsa-miR-3153, hsa-miR-3155a, hsa-miR-3155b, hsa-miR-3157-5p, hsa-miR-3187-3p, hsa-miR-330-3p, hsa-miR-3651, hsa-miR-3652, hsa-miR-3657, hsa-miR-3658, hsa-miR-3662, hsa-miR-3666, hsa-miR-3672, hsa-miR-375-3p, hsa-miR-382-3p, hsa-miR-3914, hsa-miR-3926,
hsa-miR-421, hsa-miR-424-5p, hsa-miR-4252, hsa-miR-4255, hsa-miR-4279, hsa-miR-4295, hsa-miR-4302, hsa-miR-4310, hsa-miR-4430, hsa-miR-4433a-3p, hsa-miR-4435, hsa-miR-4468, hsa-miR-4485-5p, hsa-miR-4503, hsa-miR-4534, hsa-miR-454-3p, hsa-miR-4652-3p, hsa-miR-4668-5p, hsa-miR-4669, hsa-miR-4691-3p, hsa-miR-4695-3p, hsa-miR-4697-3p, hsa-miR-4701-5p, hsa-miR-4711-3p, hsa-miR-4722-3p,
hsa-miR-4726-3p, hsa-miR-4755-5p, hsa-miR-4768-3p, hsa-miR-4772-3p, hsa-miR-4775, hsa-miR-4778-5p, hsa-miR-4793-3p, hsa-miR-4797-5p, hsa-miR-484, hsa-miR-497-3p, hsa-miR-497-5p, hsa-miR-498-5p, hsa-miR-5001-3p, hsa-miR-5006-3p, hsa-miR-500b-3p, hsa-miR-504-3p, hsa-miR-508-5p, hsa-miR-518a-5p, hsa-miR-519a-3p, hsa-miR-519b-3p, hsa-miR-519c-3p, hsa-miR-519d-3p, hsa-miR-520g-3p, hsa-miR-520h, hsa-miR-526b-3p,
hsa-miR-527, hsa-miR-539-5p, hsa-miR-548s, hsa-miR-552-5p, hsa-miR-556-5p, hsa-miR-5586-3p, hsa-miR-5587-5p, hsa-miR-564, hsa-miR-5683, hsa-miR-5693, hsa-miR-5698, hsa-miR-5702, hsa-miR-576-3p, hsa-miR-588, hsa-miR-590-3p, hsa-miR-608, hsa-miR-623, hsa-miR-627-5p, hsa-miR-6499-3p, hsa-miR-6501-3p, hsa-miR-6507-5p, hsa-miR-6512-3p, hsa-miR-663a, hsa-miR-6720-5p, hsa-miR-6727-3p,
hsa-miR-6733-3p, hsa-miR-6733-5p, hsa-miR-6736-3p, hsa-miR-6739-5p, hsa-miR-6747-3p, hsa-miR-6764-5p, hsa-miR-6773-3p, hsa-miR-6778-3p, hsa-miR-6787-3p, hsa-miR-6791-3p, hsa-miR-6801-5p, hsa-miR-6829-3p, hsa-miR-6836-3p, hsa-miR-6838-5p, hsa-miR-6840-3p, hsa-miR-6849-3p, hsa-miR-6864-3p, hsa-miR-6879-3p, hsa-miR-6890-3p, hsa-miR-7157-5p, hsa-miR-7158-5p, hsa-miR-7159-3p, hsa-miR-759, hsa-miR-766-3p, hsa-miR-769-5p,
hsa-miR-7703, hsa-miR-7845-5p, hsa-miR-8055, hsa-miR-8081, hsa-miR-8082, hsa-miR-873-3p, hsa-miR-877-3p, hsa-miR-891a-3p, hsa-miR-892a, hsa-miR-92a-3p, hsa-miR-93-3p, hsa-miR-93-5p, hsa-miR-937-5p, hsa-miR-943, hsa-miR-96-5p

microRNA set: regulation of attachment of spindle microtubules to kinetochore (GO:0051988)
